# Eplerenone

Organism: Homo sapiens
Source: DSigDB
Evidence: PubChem bioassay activity

Targets (1):
- AR (androgen receptor): Ratio Potency (uM) 11.1001 uM
